increased hippocampus pyramidal cell number
Mus musculus, Mouse Genome Informatics, Mammalian Phenotype annotations of single-gene genotypes

increased number of the multipolar projection neurons in the hippocampus pyramidal cell layer

Identifier: MP:0009970
Synonyms: increased hippocampus projection neuron cell number; increased hippocampus pyramidal neuron cell number
Parent terms: is a increased neuron number; is a abnormal hippocampus pyramidal cell morphology

Genes whose perturbation gives this phenotype (2):
- Fyn (Fyn proto-oncogene, Src family tyrosine kinase): Fyn<tm1Sor>/Fyn<tm1Sor> PMID:1361685
- Islr2 (immunoglobulin superfamily containing leucine-rich repeat 2): Islr2<tm1.1Ddg>/Islr2<tm1.1Ddg> PMID:24930700
